Pou2f3 (POU domain, class 2, transcription factor 3)
Mus musculus, TFLink, small-scale evidence

Targets (1):
- Loricrin (loricrin cornified envelope precursor protein): inferred by curator [TRRUST]; PMID 29087512, 23341029
